# PA2G4 (proliferation-associated 2G4)

Organism: Homo sapiens
Source: ChEA3 tissue library, breast
Content: genes co-expressed with the factor in samples of this tissue

Co-expressed genes (300):
MRM2, RAN, CDK2, ATP5F1B, NOLC1, CS, POLE3, PDSS1, TIMELESS, MRTO4, METTL1, PTGES3, NOP14, EIF2S1, REXO4, TUFM, FEN1, RFC3, NIP7, CDC45, KARS1, CDCA5, STIP1, PRPF4, GRPEL1,
IMP4, MIS18A, CDC25A, MRPL16, PRIM1, PRPF19, TUBA1C, MCM4, RACGAP1, CHCHD4, C11orf98, COA4, NCAPH, CCT4, HSPD1, PSMC3, TIMM23, TUBA1B, SSRP1, PET117, WDR77, C1QBP, PSMG1, GINS2, RFC2,
AHSA1, BCCIP, RUVBL1, CCDC86, SKA3, CCT7, PRC1, POLR3B, MCM3, RRS1, NUCLEOLIN, DDX21, KNSTRN, TRAP1, ABCE1, AHCY, EEF2KMT, RSL1D1, PPM1G, TWNK, GNPNAT1, CCT3, RCC1, MRPS18B, UNG,
APRT, RITA1, NPM3, CDK4, RFC4, GTPBP4, ORMDL2, HNRNPAB, DKC1, PTPMT1, PCNA, NPM1, CENPN, PSME3, CENPH, NAT10, WDR5, MCM2, NCAPD3, TSFM, DEPDC1B, MRPS35, DCUN1D5, NOP16, DDX31,
GPATCH4, CYCS, KIF11, CACYBP, MCRS1, MRPL9, CCNB2, PRMT5, RRM1, MYBL2, RPL6, FANCI, CDC23, MCAT, PAICS, RANBP1, MRPL19, DCTPP1, UBE2N, TMEM177, SAE1, MRPL15, GSPT1, CCT8, FARSB,
CCNA2, LTV1, CCT5, TDG, YARS2, C9orf43, GEMIN5, ACTL6A, EIF3J, PSMD7, WDR43, UTP4, CHAC2, MAIP1, PFDN6, MDH2, ENTR1, KPNB1, SF3B2, PDHA1, ZWINT, EIF3B, THOC3, PRMT3, ALKBH2,
TROAP, MTCH2, CDK1, EBNA1BP2, AIMP2, CCNB1, CHAF1A, C5orf34, ATIC, MTHFD1, PPAT, HMCES, RUMY4, PLK1, MRPS16, CDC123, TRMT10C, STRAP, MRPS12, RRM2, PSMC1, TUBG1, ENOPH1, ERH, DDX56,
KMT5A, DDX54, DDX28, SMC2, SRSF9, PHF5A, HMMR, POP1, ARHGAP11A, DHFR, MRPL3, NDUFAB1, PSMD14, WDHD1, NUFIP1, TRIAP1, TCP1, NCBP2, DLAT, TPX2, BUB1B, PARL, MCM6, EIF2B1, PRR11,
GGCT, RFWD3, KIF23, RARS1, HSPA9, EMC8, MLH1, RPP40, RUMY2, MRPS9, CSTF3, NME1, ATP5PB, PPP1R8, NOP58, PPIL1, IL17D, CSE1L, MRPS34, DHX9, PINX1, RAD23B, SRP72, LRR1, HSP90AB1,
NIF3L1, SLC25A11, PSMA2, PSMB7, CLPB, DENR, PXMP2, GOT2, MAD2L1, NUP37, GINS1, HSPA14, DARS2, EIF4A1, AFG3L2, DCAF13, PRELID1, CCDC43, XRCC6, TACO1, UQCC4, UBE2T, AURKA, VRK1, VDAC2,
BRIX1, ECE2, MCMBP, PRKAG1, TRMT6, ALYREF, BRI3BP, BTF3, URM1, ADK, TRMT61A, ALKBH1, HDDC2, VDAC1, SPDL1, ZNRD2, MTA2, SFXN4, SSB, AC243687.1, NUDC, CCDC59, MRPL39, MANEAL, RAB35,
HNRNPM, NEMP1, BZW2, SNRPC, PSMA4, RP3-461F17.3, PARP1, ALG3, OLA1, TIMM10, XRCC5, UCHL5, ETF1, SAPCD2, MRPL28, CIAPIN1, SRSF1, SNRPA1, MRPS18A, SHMT2, CSTF2, PES1, GMNN, AFG2B, NUSAP1
